Organism: Xenopus laevis
Source: Alliance of Genome Resources disease annotations
Evidence codes: IEA electronic annotation

Associated genes (6):
- cyb5a.L (cytochrome b5 type A (microsomal) L homeolog): implicated via orthology, IEA based on CYB5A (Hsa)
- cyb5a.S (cytochrome b5 type A (microsomal) S homeolog): implicated via orthology, IEA based on CYB5A (Hsa)
- cyb5r3.L (cytochrome b5 reductase 3 L homeolog): implicated via orthology, IEA based on CYB5R3 (Hsa)
- cyb5r3.S (cytochrome b5 reductase 3 S homeolog): implicated via orthology, IEA based on CYB5R3 (Hsa)
- hba1.L (hemoglobin subunit alpha 1 L homeolog): implicated via orthology, IEA based on HBA1 (Hsa)
- hba1.S (hemoglobin subunit alpha 1 S homeolog): implicated via orthology, IEA based on HBA1 (Hsa)

Disease: methemoglobinemia
The presence of methemoglobin in the blood, resulting in cyanosis. A small amount of methemoglobin is present in the blood normally, but injury or toxic agents convert a larger proportion of hemoglobin into methemoglobin, which does not function reversibly as an oxygen carrier. Methemoglobinemia may be due to a defect in the enzyme NADH methemoglobin reductase (an autosomal recessive trait) or to an abnormality in hemoglobin M (an autosomal dominant trait). (Dorland, 27th ed)
Identifier: DOID:10783
Synonyms: methemoglobinemias
Parent terms: is a hemoglobinopathy
Child terms with annotated genes: methemoglobinemia and ambiguous genitalia (2)
